heme A biosynthetic process
Sus scrofa, Gene Ontology annotations

The chemical reactions and pathways resulting in the formation of heme A, a derivative of heme found in cytochrome aa3.

Identifier: GO:0006784
Synonyms: haem A biosynthesis; haem A biosynthetic process; heme A anabolism; heme A biosynthesis; heme A formation; heme A synthesis
Parent terms: is a heme biosynthetic process
Aspect: biological process
Evidence codes: IBA biological aspect of ancestor; IEA electronic annotation

Genes annotated directly (2):
- COX10 (cytochrome c oxidase assembly factor heme A:farnesyltransferase COX10): involved in, IBA; IEA
- COX15 (cytochrome c oxidase assembly homolog COX15): involved in, IEA; IBA

Genes annotated directly: involved in, IEA (5):
- ALAD (aminolevulinate dehydratase)
- ALAS1 (aminolevulinate, delta-, synthase 1 pseudogene)
- CPOX (coproporphyrinogen oxidase)
- PPOX (protoporphyrinogen oxidase)
- UROD (uroporphyrinogen decarboxylase)
